Compound: resorcinol
Species: Homo sapiens
Database: DSigDB
Evidence: PubChem bioassay activity

Targets (1):
- CYP3A4 (cytochrome P450 family 3 subfamily A member 4): Potency 10.0 uM
